Set: ICC108
Species: Homo sapiens
Database: Harmonizome dataset DepMap CRISPR Gene Dependency
Description: Intrahepatic Cholangiocarcinoma cell line (Cancer Dependency Map)
Link: https://depmap.org/portal/cell_line/ACH-001836
Set type: cell line
Association: gene-cell line associations by sensitivity of cell line to gene knockdown
Measurement: relative cell proliferation

Genes (433):
ONECUT2, ATP8B1, DYDC2, GAREM1, C1orf141, OCM2, GPR15LG, SPAG17, FCRL2, LRRC18, ANXA7, PLA2G12B, YIF1B, PTH, RNF185, BMP8B, CELF4, LRRC20, BOD1L2, AGTPBP1, MYOZ1, LRIT1, VAMP8, SLC15A2, YLPM1,
CERS1, NICOL1, IL25, NUDT13, ZFP82, LHX8, RAPSN, SEC16B, OXCT2, FHOD3, PLCB2, ZNF680, TRIM68, MBL2, HDDC3, FGD1, KNCN, ZNF619, GPR101, SSC4D, CCNA1, DYDC1, PGLYRP3, OR6S1, SGIP1,
LANCL1, POU3F1, CPSF4L, CRYZ, EVA1A, OR6A2, SLC12A2, SIAH3, FAM204A, LIN7B, SH2D4A, BEND3, EVI5, OR5AN1, MSANTD3, CD53, PCK2, PLK3, NT5C3B, OR13A1, HAND1, SLC26A11, DNAJA4, ANAPC16, UNC5B,
PLEK, XPR1, MSS51, ABCA12, FOXB2, CDHR1, RBM26, AP3M1, SPINK2, FXYD4, ZNF577, CD86, CLEC14A, TMEM14A, CNKSR2, CTNNA3, OR10G3, PLCD4, MEP1B, TXNDC15, SEC14L5, RHCE, NAPEPLD, ARHGAP25, MACROH2A2,
ZNF112, RBP3, B3GNT2, MYLK3, SLC52A1, GZMH, FZD10, SMR3A, RPL39L, PYGM, OR4C12, CBX7, HOXD3, ZC3H15, MCEMP1, VPS4B, ANKRD7, VWF, OR4D6, SLC35A3, OCM, CACNG8, PHF3, PCDHGA12, PRKAG3,
S100A11, PATJ, PRR23C, IVL, OR8S1, GLIS1, TENT5C, SLC25A17, NUPR1, NCF4, TLR4, ARMH1, ZNF350, PRXL2A, IL6, MGAT3, HEATR6, SEPTIN4, TMEM151A, ABLIM3, RAG2, USP54, EFCAB5, LRIF1, CIMIP4,
LRRC14B, SPTLC2, PPP1R13L, PPM1L, BLVRB, ADCY4, PARD3, ECH1, RBM47, SET, DSG2, HNRNPA3, FMO5, PSAPL1, EPS8L3, ZMAT1, SHC1, PRSS22, MMADHC, SH3BP1, ACCS, TRPC3, XYLT1, ARHGAP29, ZNF396,
IFNL1, FUT7, OR10H4, OR2AE1, KRT7, ATP12A, TBC1D4, ST8SIA3, LAMA4, OR4D10, CCDC180, CORO1C, KBTBD4, LAMA3, HSP90AA1, NAA40, MAGEF1, ZSCAN30, LHX5, SEC14L4, F3, POLN, PARD6B, SPDYE4, BBC3,
TLX2, FIBIN, PALD1, RNF121, EXOC7, LRRC42, SH3BGRL3, TM2D1, UGCG, OR4A5, CYP4B1, RTKN, MYCBP, UBQLN3, CYTL1, C5AR2, MOCOS, WDFY3, HES6, H2BC1, ARL2BP, OR5M8, SVIL, RNASE7, LCE4A,
HEYL, SAMD4A, SOX9, GMCL1, PTGDR2, CA5B, OR5AC2, SCN4A, DMAC2, ODAM, CYP4X1, ST3GAL3, CCDC85A, RAB42, CALM2, KCNJ16, CAPZA1, CRK, GNLY, EPHB3, GMIP, PTPN20, RAB5B, OR10W1, PLAAT3,
CFAP210, GRIK5, SLC25A52, OR10G2, TTBK1, PCSK1N, COL9A2, EGFR, IMPG1, SCN2A, TMEM98, MIDEAS, C14orf119, H4C6, WHAMM, ADCY1, SEMA6C, TNFSF4, NFATC4, NUP210L, ATOSA, WFDC6, CATSPERH, ASB17, RIPK3,
OR7A5, ANG, ZNF223, KSR2, MLH1, FAM222A, TPSD1, RTP3, MED12L, CHI3L2, LRRC75B, HSD17B4, ALDH16A1, SKOR1, KLHL40, EGLN2, EPO, MIA, GCAT, CADM3, RPRD2, TMEM61, C1QL2, GPATCH2L, ROPN1B,
RMDN1, FRMPD2, CALCR, EIF4E3, PAQR4, PAPLN, PEX1, ZKSCAN2, SLC8A2, PTRH1, CNTN3, BARHL2, NDUFA3, TFCP2L1, TPGS2, APOBEC4, FKBP14, NAAA, FBXO42, NANOGNB, RBM23, STON1, OSBPL1A, OR5T1, MICU2,
FOXE3, AKR7A2, DSG1, OR4C6, FAM151A, ARHGAP1, ADAM11, ZNF649, SLC61A1, CREG2, NEXMIF, JPH1, HOXA3, ZC3H7A, CXorf58, GRB10, OR10T2, BCL9, C19orf84, CDC42SE2, RANBP10, GJA9, SLC1A3, EID2, HCN2,
OR51V1, PARP8, TMEM229A, CTSL, LMOD2, MAGEB2, OR11A1, OR4A16, SYNDIG1L, CANT1, OR5T3, HOPX, PEX12, SYT7, PGLYRP4, FAM168B, PRELP, ITGB1, TTPA, TNFRSF8, BMP2K, SUN5, CYP2J2, H2AC1, CXCL6,
SLC22A25, MSR1, ZC3H3, ITPKA, EVPLL, SUPT3H, COX8A, PIGL, HEPH, NRBF2, DNALI1, TRIM50, INA, GRM8, LCE1D, DRAM2, FRZB, TIGD3, RIIAD1, IFIT1B, CAPZA2, EIF3K, ADCY3, FIS1, IRGC,
SANBR, KRTCAP2, TNF, ASGR1, C19orf25, AGBL4, B9D1, C22orf31, TIA1, ZNF213, SHLD2, LTB4R, NPHS2, KIAA1671, ANTXRL, ARHGEF40, AAK1, PTPN18, TMTC1, CXorf38, INS, PARP16, PLAC9, SLC16A9, TM2D2,
MYL11, CEBPB, SLC12A7, SLC6A4, DBNDD1, TSC22D4, FXYD3, SIRT4
